Disease: WHIM syndrome 1
Species: Xenopus laevis
Database: Alliance of Genome Resources disease annotations
Description: An immunodeficiency disease that is characterized by neutropenia, hypogammaglobulinemia, and extensive human papillomavirus infection and that has material basis in heterozygous mutation in the CXCR4 gene on chromosome 2q22.
Identifier: DOID:0060591
Synonyms: CXCR4-RELATED CONDITION; warts, hypogammaglobulinemia, infections, and myelokathexis syndrome 1; WHIMS1
Parent terms: is a autosomal dominant disease; is a skin papilloma; is a WHIM Syndrome
Evidence codes: IEA electronic annotation

Associated genes (2):
- cxcr4.L (C-X-C motif chemokine receptor 4 L homeolog): implicated via orthology, IEA based on CXCR4 (Hsa)
- cxcr4.S (C-X-C motif chemokine receptor 4 S homeolog): implicated via orthology, IEA based on CXCR4 (Hsa)
